Set: ubiquitin conjugating enzyme activity
Species: Homo sapiens
Database: Harmonizome dataset GO Molecular Function Annotations 2025
Description: Isoenergetic transfer of ubiquitin from one protein to another via the reaction X-ubiquitin + Y -> Y-ubiquitin + X, where both the X-ubiquitin and Y-ubiquitin linkages are thioester bonds between the C-terminal glycine of ubiquitin and a sulfhydryl side group of a cysteine residue. (Gene Ontology, GO_0061631)
Link: http://amigo.geneontology.org/amigo/term/GO:0061631
Set type: molecular function
Association: gene-molecular function associations from curated gene annotations
Measurement: association by literature curation

Genes (35):
AKTIP, BIRC6, CDC34, TAF1, UBE2A, UBE2B, UBE2C, UBE2D1, UBE2D2, UBE2D3, UBE2D4, UBE2E1, UBE2E2, UBE2E3, UBE2G1, UBE2G2, UBE2H, UBE2J1, UBE2J2, UBE2K, UBE2L3, UBE2L5, UBE2L6, UBE2N, UBE2NL,
UBE2O, UBE2Q1, UBE2Q2, UBE2QL1, UBE2R2, UBE2S, UBE2T, UBE2U, UBE2W, UBE2Z
